Disease: Glaucoma
Species: Homo sapiens
Database: DisGeNET, curated associations
UMLS: C0017601
Class: Disease or Syndrome

Associated genes (9):
- MYOC (myocilin): score 0.70; CTD; 1 papers
- LTBP2 (latent transforming growth factor beta binding protein 2): score 0.48; CTD; 2 papers
- CDKN2B (cyclin dependent kinase inhibitor 2B): score 0.45; CTD; 1 papers
- SLC4A4 (solute carrier family 4 member 4): score 0.43; CTD; 1 papers
- TGFB2 (transforming growth factor beta 2): score 0.40; CTD; 1 papers
- CDKN2A (cyclin dependent kinase inhibitor 2A): score 0.32; CTD; 1 papers
- MYLK (myosin light chain kinase): score 0.31; CTD; 1 papers
- TDRD7 (tudor domain containing 7): score 0.31; CTD; 1 papers
- CPAMD8 (C3 and PZP like alpha-2-macroglobulin domain containing 8): score 0.30; GENOMICS_ENGLAND; 1 papers
